# ret

Organism: Homo sapiens
Source: Harmonizome dataset GeneRIF Biological Term Annotations
Set type: biological term
Association: gene-biological term associations from literature-supported statements describing functions of genes
Measurement: association by literature curation

ret proto-oncogene. This gene, a member of the cadherin superfamily, encodes one of the receptor tyrosine kinases, which are cell-surface molecules that transduce signals for cell growth and differentiation. This gene plays a crucial role in neural crest development, and it can undergo oncogenic activation in vivo and in vitro by cytogenetic rearrangement. Mutations in this gene are associated with the disorders multiple endocrine neoplasia, type IIA, multiple endocrine neoplasia, type IIB, Hirschsprung disease, and medullary thyroid carcinoma. Two transcript variants encoding different isoforms have been found for this gene. Additional transcript variants have been described but their biological validity has not been confirmed. [provided by RefSeq, Jul 2008] (NCBI Entrez Gene Database, 5979)

Genes (98):
- ADRA2A (adrenoceptor alpha 2A)
- AKT1 (AKT serine/threonine kinase 1)
- ALK (ALK receptor tyrosine kinase)
- ASCL1 (achaete-scute family bHLH transcription factor 1)
- BBS2 (Bardet-Biedl syndrome 2)
- BIRC5 (baculoviral IAP repeat containing 5)
- BRAF (B-Raf proto-oncogene, serine/threonine kinase)
- CA9 (carbonic anhydrase 9)
- CCDC6 (coiled-coil domain containing 6)
- CD44 (CD44 molecule (IN blood group))
- CDKN2A (cyclin dependent kinase inhibitor 2A)
- CDKN2C (cyclin dependent kinase inhibitor 2C)
- CHD4 (chromodomain helicase DNA binding protein 4)
- CTNNB1 (catenin beta 1)
- CXCL8 (C-X-C motif chemokine ligand 8)
- DOK1 (docking protein 1)
- DOK6 (docking protein 6)
- DPYSL2 (dihydropyrimidinase like 2)
- EDN3 (endothelin 3)
- EDNRB (endothelin receptor type B)
- EGFR (epidermal growth factor receptor)
- EPHA2 (EPH receptor A2)
- ERBB2 (erb-b2 receptor tyrosine kinase 2)
- ESR1 (estrogen receptor 1)
- FAS (Fas cell surface death receptor)
- FLT4 (fms related receptor tyrosine kinase 4)
- FRS2 (fibroblast growth factor receptor substrate 2)
- GAB1 (GRB2 associated binding protein 1)
- GAS1 (growth arrest specific 1)
- GDNF (glial cell derived neurotrophic factor)
- GFRA1 (GDNF family receptor alpha 1)
- GFRA2 (GDNF family receptor alpha 2)
- GFRA4 (GDNF family receptor alpha 4)
- GNAI1 (G protein subunit alpha i1)
- GRAP2 (GRB2 related adaptor protein 2)
- GRK2 (G protein-coupled receptor kinase 2)
- HIF1A (hypoxia inducible factor 1 subunit alpha)
- HOOK3 (hook microtubule tethering protein 3)
- HOXB5 (homeobox B5)
- HRAS (HRas proto-oncogene, GTPase)
- IGF1R (insulin like growth factor 1 receptor)
- JAK2 (Janus kinase 2)
- KAT6A (lysine acetyltransferase 6A)
- KDR (kinase insert domain receptor)
- KIT (KIT proto-oncogene, receptor tyrosine kinase)
- KRAS (KRas proto-oncogene, GTPase)
- KTN1 (kinectin 1)
- LGALS1 (galectin 1)
- MAPK15 (mitogen-activated protein kinase 15)
- MECP2 (methyl-CpG binding protein 2)
- MEN1 (menin 1)
- MET (MET proto-oncogene, receptor tyrosine kinase)
- MKI67 (marker of proliferation Ki-67)
- MTOR (mechanistic target of rapamycin kinase)
- MYC (MYC proto-oncogene, bHLH transcription factor)
- NCOA4 (nuclear receptor coactivator 4)
- NF1 (neurofibromin 1)
- NKX2-1 (NK2 homeobox 1)
- NOX1 (NADPH oxidase 1)
- NRAS (NRAS proto-oncogene, GTPase)
- NRG1 (neuregulin 1)
- NTRK2 (neurotrophic receptor tyrosine kinase 2)
- NTRK3 (neurotrophic receptor tyrosine kinase 3)
- OTP (orthopedia homeobox)
- PARK7 (Parkinsonism associated deglycase)
- PDGFB (platelet derived growth factor subunit B)
- PHOX2B (paired like homeobox 2B)
- PROK1 (prokineticin 1)
- PROKR1 (prokineticin receptor 1)
- PROKR2 (prokineticin receptor 2)
- PSPN (persephin)
- PTCH1 (patched 1)
- PTK2 (protein tyrosine kinase 2)
- PTPN13 (protein tyrosine phosphatase non-receptor type 13)
- PTPRJ (protein tyrosine phosphatase receptor type J)
- RET (ret proto-oncogene)
- RFPL4A (ret finger protein like 4A)
- ROS1 (ROS proto-oncogene 1, receptor tyrosine kinase)
- SCN10A (sodium voltage-gated channel alpha subunit 10)
- SDC3 (syndecan 3)
- SDHB (succinate dehydrogenase complex iron sulfur subunit B)
- SDHC (succinate dehydrogenase complex subunit C)
- SDHD (succinate dehydrogenase complex subunit D)
- SH2B1 (SH2B adaptor protein 1)
- SHC3 (SHC adaptor protein 3)
- SMARCA4 (SWI/SNF related BAF chromatin remodeling complex subunit ATPase 4)
- SOX10 (SRY-box transcription factor 10)
- SPRY2 (sprouty RTK signaling antagonist 2)
- SRC (SRC proto-oncogene, non-receptor tyrosine kinase)
- STK11 (serine/threonine kinase 11)
- TFAP2C (transcription factor AP-2 gamma)
- TNC (tenascin C)
- TOP1 (DNA topoisomerase I)
- TOP2A (DNA topoisomerase II alpha)
- TRIM27 (tripartite motif containing 27)
- VEGFA (vascular endothelial growth factor A)
- VHL (von Hippel-Lindau tumor suppressor)
- ZEB2 (zinc finger E-box binding homeobox 2)
